# HUNS1

Organism: Homo sapiens
Source: Harmonizome dataset CCLE Cell Line Gene Expression Profiles
Set type: cell line
Association: gene-cell line associations by differential expression of gene across cell lines
Measurement: gene expression by microarray

disease: hybridoma fusion partner (Cell Line Ontology, CLO_0004298)

High expression (824):
SGCZ, PPEF2, OMP, GARIN1B, IGHV4-31, UBD, RGSL1, TMC2, LINC00347, C16orf82, NPAP1, PRSS54, KPLCE, TMEM277P, MGC27382, H1-7, PCDHB1, HTR1B, LOC285847, TSGA13, PCBP1-AS1, DEFB129, PLEKHG7, C20orf181, BCL2L10,
APOBEC3D, SEC14L3, CCL25, CD80, MC3R, TEX26, NR1I3, ZNF843, ELOA2, ASCL3, FLNB-AS1, TMEM143, TEX38, ZNF81, OR8D2, ANGPT4, CD5L, CBARP, KIF2B, LOC100507480, UGT2B17, CCDC172, LOC253573, SLC25A41, CLYBL,
CCL16, PAX5, TMSB4Y, KIAA1328, C20orf202, OTOGL, POM121L2, IQCF3, OR14J1, TAS2R1, CRYBB3, LRRC74A, PRMT5-AS1, RBM12B-AS1, CCDC102B, FER, OTP, CLEC4C, LOC100506236, CIB4, CACNG5, LOC400620, ACTL7A, MIR4500HG, ZBTB20-AS1,
PSME1, SPMIP9, OR1D2, SLC2A4, TCEANC2, NANOS2, RLN3, MYO1H, LINC00311, GPR78, AMELY, SMG7-AS1, HLA-DQB2, PRG3, HPYR1, SPIC, KRTAP4-5, SOFU1, LYSMD2, CD300LG, HCP5, TRMT44, OR51M1, GPR32, LY6G6E,
ADAM30, VWA3B, DCST1, SIGLEC1, DRD3, SLC34A3, DZANK1, AIM2, KCNH4, LOC100505711, DDX31, LINC00445, FERD3L, MRRF, PRB4, GARIN6, IGLV3-10, MRM1, RPGR, RPUSD2, UNC13C, NEU3, TNFSF11, TBX22, ODF4,
DNASE1L3, EBI3, VARS2, RBM45, LINC00161, TLR10, KCNC2, RGS8, CASR, ZBTB32, SLC25A45, LRRC37A5P, NPHP3-AS1, LOC285593, LOC339807, LINC00301, GARIN5B, ADAM18, HPDL, BTLA, PGBD4, GRAP2, CACNA1E, WWTR1-AS1, OR6B1,
THG1L, LINC02860, IL12B, A4GNT, TRAF1, CRX, NEUROG2, FASTKD1, OR3A3, KRT38, HHLA1, CCDC33, LHFPL1, C8orf74, EIF2D, RNASE11, RXFP2, FAM170B, TRIM40, FMO3, OFCC1, LOC100507389, CCL19, LRTM1, PPP1R2C,
VWF, SLC25A12, RAPSN, RPL3L, ZDHHC19, KRT85, ITGAD, ASIC5, LOC100130100, RABGGTA, PBX4, MIR155HG, LOC286114, MMAA, LOC143188, HLA-DQB1, PAX4, KCNMB1, AQP2, TEKT1, ZC3H13, DNAJC5B, PRLHR, HLA-DRB1, TMEM186,
FOXRED1, LOC51145, FTHL17, TUSC7, PZP, GJD2, AGRP, CCDC28B, PLA2G2F, TMEM266, MARS2, NUTM1, CABS1, SLC6A4, LOC100506047, NR6A1, SLC9A3, TMEM95, GPX5, ENTPD1, HHATL, NSMCE3, AGTR2, SCN10A, LOC284865,
OR51B2, OPA3, ZP2, MROH2B, FCRL4, CHRND, IL27, CCDC141, OR2W1, MAP3K10, ATIC, CST9L, UCMA, GJB4, LINC00158, ZNF324B, MCOLN2, FAM216B, WDR93, TREML1, RPUSD4, NRAP, RAB40A, LIPI, NOP56,
TBC1D21, TRAV13-1, LRIT1, TTLL10, TFDP3, STK33, RNF31, DLEC1, TLR7, DNAH8, TSSK2, AA06, NCR2, ADARB2, EPCIP, CCT8L2, PCDHGC5, PDCD1, TAP1, KCNIP2, UFSP1, HCRTR1, MRPL39, LINC00174, DAZL,
SCN2B, FCER2, SNX11, CCDC60, EOMES, PILRA, XIRP2, FSHB, LOC441025, OR7C2, FSCB, LOC100507330, GPR183, TAS2R3, GPHB5, CBLN4, SLC25A2, NPVF, VSX1, NEU2, STPG2, MGAT5, P2RY4, CFHR5, CTAGE11P,
ADAMTS20, PRKACG, UNC119, DHRS12, RRP8, LOC728175, GRIN2B, UBE2NL, LHX2, METTL25, CD300LB, CXCL9, MTHFD1, TRIM69, CNBD1, CIMIP6, GRIK1-AS1, POLR1G, TYW3, CNTNAP4, CACNG2, CDX4, IGSF6, SIDT1, DUSP11,
FSD1L, AQP9, TNFSF14, CA7, GVINP1, SP140, IHO1, TNFRSF13B, DNAJC9-AS1, CCL13, GABRR3, TAAR8, C20orf141, SCRT1, TRAV23DV6, LOC400958, LOC100506558, OR8G1, ANP32CP, IGHV3-73, KCNE5, TEKTL1, NXPE1, RBP3, RNF34,
KDM8, CETN1, CCR10, CLIC6, TTN, FGF6, NFKB1, AGAP2, CAPN6, APOA5, PLAC4, NOP9, DNAJC5G, LINC00308, FBXO40, CD58, LPAL2, MASP2, SLC28A1, PSMB8, PCDH17, IKZF2, LENEP, CIMAP1B, KRTAP2-4,
CD83, ASMT, TFB1M, LOC100271832, SELL, MTERF4, CCR7, GPR61, RGR, MRPL34, ZNF207, UVRAG-DT, TMOD4, BARHL1, SCARNA17, ZC3H10, TAT, TULP2, STAG3, LTA, SPMIP2, LOC100506258, LCE1B, TP73, DNAAF6,
IL19, STKLD1, GPR50, MARCHF10, GRIK1, C17orf78, LINC00528, DNAAF8, SLC22A7, HK3, TMEM174, ADGRE1, ATP2A1, GPHA2, PTH2, SNORA64, NLRP8, LINC00862, IGHV3-23, ZBTB25, TRAV27, TRAT1, ZNF142, PSMA8, CPA1,
LOC100507461, LOC149373, C10orf71, CRNN, KCNJ1, DENND1A, SP110, OSGEP, SPATA24, GPHN, OR8B8, KCNG2, H4C4, OXA1L, SLURP1, TTTY11, METTL21EP, RHO, ARHGAP10, COMMD8, DNAI2, USP29, LORICRIN, LOC100652911, BATF,
FAM221B, OSBPL9, KRTAP4-2, HSPA4L, HAAO, DMRTB1, SETMAR, MTMR8, HRH3, HLA-F, DRC7, VRK2, P2RX2, IL12RB1, SLC6A11, GSC2, ADAMTS12, LOC100505870, LINC01547, SIGLEC16, LOC200772, SETD4, HLA-DOA, MC2R, TAS2R13,
NPL, FGF22, TTLL9, TTLL11, IFNB1, LOC645188, P2RY10, C1QTNF7, WDR64, SRRM5, PPAN, GPR55, GLRA1, SYNGAP1, TNP2, HIF3A, LARS2, IL1RAPL2, IMP3, KPNA3, IL4, LBX1, GPR63, FOCAD, ZFAT,
LIPE, PBOV1, OR51B4, L3MBTL2, COL18A1-AS1, CPNE9, WFIKKN2, LOC340357, ADAD2, HOXB1, PIK3R5, CD40, ICOSLG, UCP1, CASP12, GLT1D1, RBM46, SLC13A5, ACTN3, ADPRH, TREX1, FER1L6-AS1, LHX3, SRF, SFTPC,
H2AX, SS18L2, INS, ZSCAN1, TECTA, ZNF174, H3C11, MIOS, YY2, SPATA32, LRRC3, MAGEB18, CRYGC, C2orf81, PRAMEF12, PTAFR, SH2D6, DNAH17, RAD51D, ITPRIPL1, LACRT, KRT35, SF3B5, SYNDIG1L, SERPINB10,
SNX25, ITIH1, AIRE, LOC284648, ARR3, LINC00208, CRHR2, HROB, F5, KRT76, KLK2, NPHS2, KCTD19, ZNF717, LOC100506473, AQP10, KCNK16, LOC100129476, FLJ40288, ZNF619, KCND3, LOC285768, CHEK1, IDH3A, DCTPP1,
H3C3, CLEC4M, MED11, SDS, CNBD2, RAB39A, TMPRSS6, CTC1, GABRA4, SMR3A, SLC25A46, NIPA2, LOC100505474, EDRF1, FNDC9, CCDC158, KCNJ9, CR2, TOE1, SLAMF1, HPS1, GPR84, GJD4, HRH2, LYLDT1,
NEUROD4, PCDHGA11, CYP11B1, AVPR1B, H2BC3, CIMAP2, LOC100507562, ELAC2, RPL13AP17, FLJ20712, SLX4, IMPG1, PSMB10, IGHE, ZNF35, PRKAG3, OOSP2, INHBC, UPB1, OXT, PTGER1, KCNC3, LINC00410, DCPS, LOC100506459,
TNFRSF8, LOC100506675, CCDC70, NT5DC1, TRNT1, WDR4, SLC68A1, SNHG4, TAP2, METTL17, TNFRSF13C, PKHD1L1, FMO6P, MYL3, KLHL18, CYP2C19, SNORD104, DNAH10, CES3, CHRM5, RGS6, EDN3, PIK3R6, TMEM72-AS1, DDX6,
MLH1, RNF217-AS1, SLC6A5, CD300LD-AS1, HIPK4, DCSTAMP, DNAH1, ADM5, PIK3C3, HTR3B, HMX2, CC2D2B, MEPE, CARINH, FBXO39, HLA-J, WRAP73, TRAV12-2, TIAM2, DRC3, PNLIPRP1, CLECL1, NFKB2, C21orf91-OT1, TRPC2,
H3C7, C16orf78, NOC3L, FGF3, ZAN, NOL6, LOC283856, LSM6, CD8B, PRMT1, RASGRP4, NMI, MAPK6, TTF2, CLEC3A, SMIM12, VENTXP1, AMELX, CHMP4A, QARS, TRAV6, CYP2A6, CDH20, ZBTB17, KRTAP17-1,
LOC148696, KNG1, IL4I1, HBE1, WDR38, NCF2, LINS1, P2RX5, SPACA7, ASB11, TRAV8-1, RAMP3, CELA2A, BATF3, CABP2, CD86, MNDA, SP4, TIMM10, C19orf47, ZNF865, IGKV1D-8, CLVS1, IFNA6, NRG2,
TRIML1, IL20, CNOT9, SPATA16, SCGB2B2, ESPNL, SLC25A17, CCDC85B, RAP1A, PFAS, ATP5MC1, NRG4, ZYG11A, LIPT1, SLCO5A1, NUBP1, ARSF, FAM133A, LINC00488, CAMK1G, TXNL4B, HEATR4, VWA5B1, LEKR1, SLC5A10,
CDH8, ZNF672, TEDC2, PAOX, LRRC8C-DT, CALHM1, SERPINA12, UBE2L6, LRRC43, CBLN3, ZNF80, ERICH3, BCL2A1, BPIFB2, SPRN, HLA-G, IGKC, KCNJ5, ALOX15B, TPSG1, HOXC12, PGC, GRIN3A, AUTS2, ADSL,
CHIA, CCL22, ADPRS, CNGA4, FNDC7, FOXH1, LOC100128176, LMX1A, APOB, FAS, PPY2P, HTR4, MS4A1, RPPH1, CHST4, MAGEB4, ST8SIA1, MTFP1, H2BC14, FBXO33, TFAM, TUT1, ZNRF4, PRSS37, ITGB7,
SFTPB, RAB3IL1, TTTY5, TVP23A, VARS1, PRDM12, OMA1, PDE1B, GLYAT, OR51I1, APOA4, C1orf54, RARA, MSC, ASPA, OR2F2, FLJ32154, PPP4R1L, LINC00515, FCN2, HLA-DRA, PTCH2, MCHR2, IRF1

Low expression (259):
MEF2A FAM8A1 BZW2 GLB1 NT5C3B MED13L SBF2 CD2 PHYH STXBP1 EIF4EBP1 FBXO25 CKLF PCYOX1 YPEL5 CALU NDFIP1 NFIL3 CRTAP ITM2B EEIG1 PPP3CA ZNRF3 OTUD1 NPHP3
REG3A MAP4K3 SNX30 FOXO3 RHEB SLC41A1 PRKCI HPCAL1 MKLN1 MISO1 CCDC112 SPHAR PIAS3 ZDHHC9 GALNS HDAC7 RNF103 RAPGEF2 GRAMD4 SDCBP EMX2 NXPH1 LRP11 RCN2 WDR45B
ZBTB41 SLC38A6 LACTB2 IFRD1 ANKMY2 RNF170 SMAD5 KRAS MIGA1 ZC3HAV1 LPP DUSP3 OAT HTR7P1 RNFT1 QSOX1 UBAC2 HMCES CTSB VPS26A ZMYM1 COMMD7 TNKS2 MLYCD TPM1
PICALM C1orf198 MIER3 SERINC1 YIPF6 WASL VAMP3 YWHAZ CRNDE SLC49A4 RAB4A RCOR1 GOLPH3 NOTCH2 EIF2AK4 LMBR1 ERC1 SLC66A3 TGIF1 ESYT2 DCTN4 SORCS3 SEC62 CAPZA2 HBP1
EPB41L5 SCARB2 MSRB2 BBS5 ZNF282 IGF1R LOC441666 SETD7 FNIP2 APP ANXA2P3 STK39 MIMS2 PRXL2B SERAC1 MNS1 AK1 FBXO3 LAPTM4A CNOT12 NDRG4 KDELR2 EVI5 PFKFB3 SLC48A1
SH3YL1 RBFOX2 FAM234B HAND2 DAOA-AS1 NEDD4 HS1BP3 GOLM1 CCSAP FRS2 PTPN12 ZNF395 DNAJB6 TSPAN13 FCHO2 UBE2W IMPA2 ZNF212 POMT1 PLEKHB2 CYP2R1 SDHC MKRN1 JADE3 LRFN4
UBN2 AMFR SRGAP2 PPP3CA-DT PLPP1 ACTN1 SERINC5 PXYLP1 PCTP IRS2 ZBTB8A TSPYL3 ZNF695 BBS2 KLF3 DLG5 SUGT1P3 TUFT1 DNMT3B MOCS2 CASK FBXO11 TOB1 MORC4 KLHDC10
LTBP3 SLC4A2 ASB13 TMEM9 UXS1 PTK2 GNA11 ARF5 RNF149 WDFY3 ITPRID2 ATP6V1C1 ZNF442 PRKACB PKN2 ANKRD9 ATP9A MAP1LC3B VAPB ROGDI ZNF555 CERS2 ZNF823 PCBD1 ANXA11
DPY19L4 ATP6V1G1 FNBP1L CTSD HAGH IRX3 BBS12 GYG1 MAP3K20 PROX2 HEBP1 ZNF746 UBE3C ID1 ADAMTS16 TANC2 REEP3 RAB22A PIK3C2A H1-10 GGPS1 PPP1CB PHLDA2 HLTF LUC7L2
SNX16 CCL8 TSPAN3 ZFYVE21 USP53 NANOS1 PRKD3 RFNG PPP1R3B ENAH ANKRD18A MAGI3 ACO1 RSPH3 SYNJ2 DUSP9 ANO10 HIBADH RNF11 ZCCHC24 SUSD5 BSDC1 PSAP ACBD3 RTN3
GNS OSBPL1A ALS2 RAB2A DOP1B MEX3D SCAPER PRELID2 RBMS1
